Organism: Homo sapiens
Source: Enrichr library GTEx Aging Signatures 2021
Set type: genes differentially expressed between older and younger samples
Resource: https://gtexportal.org/

Up-regulated or higher (250):
XIST, C10orf90, SLC6A15, DRAXIN, TERLR1, ADAMTS7P4, NEFL, ZKSCAN8P2, EIF2AP4, AOC1, PNMA5, GAP43, CDKN2A, LINC01450, GDPD2, RLIMP1, PCAT18, RPL6P2, FAM230I, UCN2, PAPPA, LOC441887, WNT16, MIR3142HG, SALL3,
CSMD3, NAV2-AS5, GXYLT1P4, ATE1OSP, CNIH3-AS2, NTRAS, CBLN2, ST8SIA2, FOLH1B, FAM133EP, DUXB, STRC, KRT16, GRIK2, PCDHA10, ARHGEF4-AS1, LINC02801, NMUR2, COL19A1, TTLL2, NALCN-AS1, COL22A1, LOC101928932, NDST4, TFAP2B,
SPAG6, SERTM2, EDAR, CDKN2B-AS1, LOC112267859, ABCG5, NTM, ASCL1, MUC19, LINC02274, COL7A1, LOC100133920, KRT42P, MTCO2P16, MPHOSPH10P3, QRSL1P3, MGAT4C, LOC107987014, TSIX, GALR1, GPR79P, EPHA6, CFHR1, CDH10, TOX3,
TMEM132E-DT, LINC02860, MYOT, MAS1L, C4orf50, RPS17P1, RALYL, EDA2R, CYP4F60P, HLA-DOA, FTCD, KIAA1210, RPL27P9, HAP1, DLGAP1, MAL2-AS1, IL1RAPL2, HAND2-AS1, LINC01877, OR52P1, PPIAP84, CLVS2, F2RL2, LOC100128770, RN7SL172P,
TNFRSF13B, CABCOCO1, CXCL13, LOC389602, GABRA4, MIR663AHG, TNPO1P1, PCDHA2, SLC35F3, SLC6A13, USP17L2, LOC102724719, FOXJ1, ANKRD18A, NDST3, B3GAT1-DT, RFPL4AP4, SHANK2, FEZF1, PYHIN1, CRABP1, RPL32P22, RPSAP61, PTCHD4, CFAP299,
RPL31P34, PNLIP, CLEC4OP, DSC3, HSFX4, RASGRF1, DRD2, LRP1B, SULT1C2, LSAMP, OR3D1P, SLC14A1, HAND2, FMR1-AS1, S100Z, RPL5P11, COL2A1, HNF4G, PURPL, LINC02898, SPIB, BNIP3P30, ATP2B2, SLC6A12-AS1, NPFFR2,
ABCB5, SLC22A7, RASEF, CLEC19A, PRSS37, RAB6C-AS1, LINC02930, TNRC6B-DT, CFHR4, LINC01291, NEIL3, NMRAL2P, PATL2, MTCO1P42, SAILR, COL20A1, APOBEC3H, PWWP3B, FAM153CP, RGS8, LOC100422627, MTND4P14, PAX6, LINC00327, XKR4,
SACK1B, LOC283194, PSME2P3, RPS5P4, GRIK4, SF3A3P1, JCHAIN, KCNMB2, GABRG3, LOC105373757, RNF14P4, POU5F2, GABRB1, FAM163B, PRB2, KIF4B, RPS7P14, VSTM2A, GABRG1, ALX1, CCL17, LOC100421173, LOC105376291, GXYLT1P5, MORF4L1P4,
GDNF, GJB6, POU3F4, MTHFD2P1, NHLH2, NTNG1, LOC100421238, TRDN, LOC100421508, BEND3P2, HOXD11, IL13, OR10V3P, GPR174, FRMPD3, OR52N2, LINC00189, SAMM50P1, FAM135B, ZNF80, PCDH11X, RPSAP44, AHRR, ZNF676, RPL7AP8,
SOX1-OT, PCDHA3, LRRTM2, LINC02829, OPCML, LMO3, MIR137HG, ITPRID1, FGF5, DPYS, TUBB8P7, RPL21P42, ENTPD8, ARHGEF4, MTATP6P11, CCL22, NOL4, LOC340512, PLEKHG4B, ZNF804A, SIX3, FAM153A, HOXD10, SLC22A16, LGR5

Down-regulated or lower (250):
ACTC1, ADAMTS4, ADGRF2P, ADH7, ADIPOQ-AS1, AGR2, ALAS2, AMHR2, ANGPTL4, AOX2P, APCDD1L, APOL4, ART1, BARX1, BCYRN1, BLK, BOD1L2, BPIFB2, BTG2-DT, C1QL2, C20orf141, C22orf31, CAMP, CAPN11, CCK,
CEACAM5, CEACAM6, CHAC1, CHP2, CHRNA4, CHRNB4, CHRND, CIDEA, CIDEC, CLDN14, CLDN2, CLEC20A, CNEP1R1P1, CPNE4, CRISP2, CSN1S1, CST2, CT55, CXCL6, CYP11B2, DACT2, DDX3Y, DEFA5, DEFA6, DGAT2,
DUSP26, DUXA, EDN3, EIF1AY, ELAVL4, FABP4, FABP5P3, FABP6, FFAR3, FGF16, FGF4, FOLR3, FOXA1, FOXA2, FOXA3, FXYD4, G0S2, GAD2, GALNTL5, GATA4, GCG, GFRAL, GMCL2, GPD1, GPRC5A,
GSTA1, GSTT3P, GYG2, H2AC13, H2BC17, HAS1, HBA1, HBD, HBM, HCN4, HIKESHIP2, HNRNPA3P12, HOXC13, HPSE2, HS3ST3A1, HTR4, IL20, KCNA4, KCNE5, KCNK10, KDM5D, KRT14, KRT7, KRT79, KRTAP1-5,
LELP1, LGALS12, LHPP, LINC00449, LINC00485, LINC00567, LINC00636, LINC01070, LINC01381, LINC01443, LINC01445, LINC01485, LINC01638, LINC01649, LINC01785, LINC01999, LINC02082, LINC02617, LINC02677, LINGO4, LIPC-AS1, LOC100288771, LOC100418888, LOC100420019, LOC100505851,
LOC100507336, LOC100859919, LOC101929268, LOC102724908, LOC105369728, LOC643307, LOC644909, LOC646616, LRRC10B, LRRC14B, LRRC3B, LUCAT1, MAP1LC3C, MDS2, MEDAG, MEGF11, MEP1A, MGC15885, MIR202HG, MIR924HG, MMP1, MMP10, MMP3, MOGAT1, MRAP,
MRPS9-AS1, MS4A6E, MSMB, MT1G, MT1H, MUC2, MUC7, MYEOV, MYOG, NCAPGP2, NKX2-3, NLGN4Y, NPY, NR4A3, NWD2, OR2A20P, OR51E2, OR7E158P, PAX1, PCK1, PCOLCE2, PCSK6, PGLYRP4, PHGR1, PI15,
PIK3CD-AS1, PITX2, PLA2G2A, PLEKHG6, PLIN2, PLIN4, PPDPFL, PPP1R3A, PRAME, PRM1, PROCR, PSMB3P1, PTHLH, PVALB, PXDNL, QRFP, RARRES1, RBP4, RDM1, REG1B, REG3A, REG3G, RIT2, RNF17, ROPN1,
RPL12P8, RPL21P12, RPL31P44, RPL34P27, RPL7AP20, RPS4XP1, RPS4Y1, RPS5P6, RXFP2, S100A12, S100A9, SCN4A, SERPINA6, SERPINB10, SERPIND1, SLC17A8, SLC18A1, SLC2A4, SLC5A1, SLC7A10, SLPI, SMPX, SNORA47, SPAG11A, SPAG11B,
SYCE1, SYNDIG1, TEX26-AS1, TLR8-AS1, TMEM125, TMEM132C, TNMD, TPRG1LP1, TRARG1, TRH, TRPM1, TTC29, TTTY14, UMODL1, USP9Y, UTY, VTA1P1, WNT11, WTAPP1, WWC2-AS1, ZAR1L, ZFY, ZG16, ZG16B, ZSCAN4

Set: GTEx Nerve 20-29 vs 40-49
